Organism: Caenorhabditis elegans
Source: Alliance of Genome Resources disease annotations
Evidence codes: IEA electronic annotation

Associated genes (3):
- dsh-1 (DiSHevelled related): implicated via orthology, IEA based on DVL3 (Hsa)
- dsh-2 (DiSHevelled related): implicated via orthology, IEA based on DVL3 (Hsa)
- mig-5 (Segment polarity protein dishevelled homolog mig-5): implicated via orthology, IEA based on DVL3 (Hsa)

Disease: autosomal dominant Robinow syndrome 3
A Robinow syndrome characterized by autosomal dominant inheritance of mesomelia, genital hypoplasia, and distinctive facial features comprising frontal bossing, prominent eyes, and a depressed nasal bridge that has material basis in heterozygous mutation in the DVL3 gene on chromosome 3q27.
Identifier: DOID:0060767
Synonyms: DRS3; DVL3-RELATED CONDITION
Parent terms: is a autosomal dominant disease; is a Robinow syndrome
